# hypercalcemia

Organism: Drosophila melanogaster
Source: Alliance of Genome Resources disease annotations
Evidence codes: IEA electronic annotation

Abnormally high level of calcium in the blood.

Associated genes (1):
- CG32281 (uncharacterized protein): implicated via orthology, IEA based on TRM5 (Sce)

Further genes annotated to more specific terms (14):
Cyp301a1, CG30054, Cyp12e1, Cyp12b2, Cyp12a5, Cyp12c1, Cyp12a4, Cyp49a1, Galphaq, Cyp12d1-p, CG17760, AP-2sigma, Pi3K21B, Cyp12d1-d

Identifier: DOID:12678
Synonyms: hypercalcemia disease; hypercalcemias; Milk Alkali Syndrome
Parent terms: is a calcium metabolism disease; is a Water-Electrolyte Imbalance
Child terms with annotated genes: familial hypocalciuric hypercalcemia (4); SHORT syndrome (1); Infantile Hypercalcemia (9)
